Organism: Homo sapiens
Source: miEAA, miRTarBase mature

microRNAs (185):
hsa-miR-3663-5p, hsa-miR-149-3p, hsa-miR-6515-3p, hsa-miR-454-5p, hsa-miR-6812-3p, hsa-miR-4695-5p, hsa-miR-4684-5p, hsa-miR-4476, hsa-miR-935, hsa-miR-645, hsa-miR-3934-5p, hsa-miR-6499-3p, hsa-miR-3615, hsa-miR-6883-5p, hsa-miR-4727-5p, hsa-miR-196b-5p, hsa-miR-6840-3p, hsa-miR-23b-3p, hsa-miR-483-3p, hsa-miR-6869-5p, hsa-miR-1227-3p, hsa-miR-668-5p, hsa-miR-4284, hsa-miR-150-5p, hsa-miR-7106-5p,
hsa-miR-7107-5p, hsa-miR-103a-2-5p, hsa-miR-4726-3p, hsa-miR-6845-3p, hsa-miR-3157-5p, hsa-miR-1304-3p, hsa-miR-505-5p, hsa-miR-615-3p, hsa-miR-6850-3p, hsa-miR-585-5p, hsa-miR-650, hsa-miR-7977, hsa-miR-129-2-3p, hsa-miR-3622b-3p, hsa-miR-4687-5p, hsa-miR-6821-3p, hsa-miR-5009-5p, hsa-miR-6780a-5p, hsa-miR-873-5p, hsa-miR-513a-5p, hsa-miR-6764-5p, hsa-miR-4722-3p, hsa-miR-4772-3p, hsa-miR-186-3p, hsa-miR-1915-3p,
hsa-miR-6516-5p, hsa-miR-7110-3p, hsa-miR-6861-5p, hsa-miR-508-5p, hsa-miR-433-3p, hsa-miR-4728-3p, hsa-miR-6881-3p, hsa-miR-4318, hsa-miR-3689b-3p, hsa-miR-6165, hsa-miR-6876-5p, hsa-miR-5193, hsa-miR-6747-3p, hsa-miR-1260b, hsa-miR-764, hsa-miR-7114-5p, hsa-miR-6727-3p, hsa-miR-5089-5p, hsa-miR-517-5p, hsa-miR-493-3p, hsa-miR-4691-3p, hsa-miR-5571-5p, hsa-miR-4745-5p, hsa-miR-4481, hsa-miR-24-3p,
hsa-miR-27a-3p, hsa-miR-4252, hsa-miR-5682, hsa-miR-4787-5p, hsa-miR-27b-3p, hsa-miR-877-3p, hsa-miR-4693-5p, hsa-miR-1234-3p, hsa-miR-542-3p, hsa-miR-6805-5p, hsa-miR-6778-5p, hsa-miR-6738-3p, hsa-miR-6890-3p, hsa-miR-892a, hsa-miR-6794-3p, hsa-miR-3134, hsa-miR-6799-5p, hsa-miR-6871-3p, hsa-miR-200b-5p, hsa-miR-4639-3p, hsa-miR-6720-3p, hsa-miR-1179, hsa-miR-3929, hsa-miR-4738-3p, hsa-miR-4524a-3p,
hsa-miR-6728-3p, hsa-miR-6785-5p, hsa-miR-1251-5p, hsa-miR-4485-5p, hsa-miR-4797-5p, hsa-miR-324-5p, hsa-miR-129-1-3p, hsa-miR-1233-5p, hsa-miR-544a, hsa-miR-6791-3p, hsa-miR-7847-3p, hsa-miR-125a-3p, hsa-miR-1225-3p, hsa-miR-554, hsa-miR-4468, hsa-miR-200a-5p, hsa-miR-942-5p, hsa-miR-6807-5p, hsa-miR-665, hsa-miR-3622b-5p, hsa-miR-455-3p, hsa-miR-1273h-5p, hsa-miR-1470, hsa-miR-619-5p, hsa-miR-552-3p,
hsa-miR-1244, hsa-miR-3689c, hsa-miR-335-5p, hsa-miR-653-5p, hsa-miR-6829-3p, hsa-miR-3689a-3p, hsa-miR-6777-3p, hsa-miR-6836-3p, hsa-miR-3145-5p, hsa-miR-378a-5p, hsa-miR-6506-5p, hsa-miR-6776-5p, hsa-miR-6843-3p, hsa-miR-676-5p, hsa-miR-4478, hsa-miR-6793-3p, hsa-miR-374c-3p, hsa-miR-8082, hsa-miR-4701-3p, hsa-miR-4728-5p, hsa-miR-1976, hsa-miR-324-3p, hsa-miR-6734-3p, hsa-miR-6790-3p, hsa-miR-510-3p,
hsa-miR-122-5p, hsa-miR-92b-3p, hsa-miR-6848-3p, hsa-miR-6131, hsa-miR-1301-3p, hsa-miR-3667-3p, hsa-miR-5001-3p, hsa-miR-1281, hsa-miR-6779-5p, hsa-miR-8058, hsa-miR-193b-5p, hsa-miR-6069, hsa-miR-5690, hsa-miR-622, hsa-miR-1262, hsa-miR-4534, hsa-miR-5007-5p, hsa-miR-4279, hsa-miR-18a-3p, hsa-miR-151a-5p, hsa-miR-3622a-3p, hsa-miR-6779-3p, hsa-miR-627-3p, hsa-miR-30b-3p, hsa-miR-4443,
hsa-miR-661, hsa-miR-498-5p, hsa-miR-640, hsa-miR-151b, hsa-miR-4290, hsa-miR-3612, hsa-miR-4703-3p, hsa-miR-6736-5p, hsa-miR-3925-3p, hsa-miR-197-3p

microRNA set: ALDOA
